# acute myeloid leukemia

Organism: Mus musculus
Source: Alliance of Genome Resources disease annotations
Evidence codes: IEA electronic annotation; TAS traceable author statement

A myeloid leukemia that is characterized by the rapid growth of abnormal white blood cells that accumulate in the bone marrow and interfere with the production of normal blood cells.

Associated genes (150):
- Mybl2 (Myb proto-oncogene like 2): implicated, TAS (Mybl2<tm1.1Jof>) PMID:22910183
- Runx1 (runt related transcription factor 1): implicated via orthology, IEA based on RUNX1 (Hsa)
- Itgav (integrin alpha V): implicated via orthology, IEA based on ITGAV (Hsa)
- Fgfr1 (fibroblast growth factor receptor 1): implicated via orthology, IEA based on FGFR1 (Hsa)
- Lpp (LIM domain containing preferred translocation partner in lipoma): implicated via orthology, IEA based on LPP (Hsa)
- Gstm1 (glutathione S-transferase, mu 1): implicated via orthology, IEA based on GSTM1 (Hsa)
- Cyp2d40 (cytochrome P450, family 2, subfamily d, polypeptide 40): implicated via orthology, IEA based on CYP2D6 (Hsa)
- Top2a (topoisomerase (DNA) II alpha): implicated via orthology, IEA based on TOP2 (Sce)
- Jak2 (Janus kinase 2): implicated via orthology, IEA based on JAK2 (Hsa)
- Srsf4 (serine and arginine-rich splicing factor 4): marker via orthology, IEA based on SRSF4 (Hsa)
- Npm1 (nucleophosmin 1): implicated via orthology, IEA based on NPM1 (Hsa)
- Abl1 (Abl proto-oncogene 1, non-receptor tyrosine kinase): implicated via orthology, IEA based on ABL1 (Hsa)
- Dnmt3b (DNA methyltransferase 3B): marker via orthology, IEA based on DNMT3B (Hsa) | implicated via orthology, IEA based on DNMT3B (Hsa)
- Cflar (CASP8 and FADD-like apoptosis regulator): marker via orthology, IEA based on CFLAR (Hsa)
- Zrsr2-ps1 (zinc finger (CCCH type), RNA binding motif and serine/arginine rich 2, pseudogene 1): implicated via orthology, IEA based on ZRSR2 (Hsa)
- H2-Ab1 (histocompatibility 2, class II antigen A, beta 1): implicated via orthology, IEA based on HLA-DQB1 (Hsa)
- Tfpi2 (tissue factor pathway inhibitor 2): implicated via orthology, IEA based on TFPI2 (Hsa)
- Top2b (topoisomerase (DNA) II beta): implicated via orthology, IEA based on TOP2 (Sce)
- Klf1 (Kruppel-like transcription factor 1 (erythroid)): marker via orthology, IEA based on KLF1 (Hsa)
- Ephx1 (epoxide hydrolase 1, microsomal): implicated via orthology, IEA based on EPHX1 (Hsa)
- Gstm2 (glutathione S-transferase, mu 2): implicated via orthology, IEA based on GSTM1 (Hsa)
- Ccl2 (C-C motif chemokine ligand 2): marker via orthology, IEA based on CCL2 (Hsa)
- Tnfsf9 (tumor necrosis factor (ligand) superfamily, member 9): marker via orthology, IEA based on TNFSF9 (Hsa)
- Il6 (interleukin 6): marker via orthology, IEA based on IL6 (Hsa) | implicated via orthology, IEA based on IL6 (Hsa)
- Cyp1a1 (cytochrome P450, family 1, subfamily a, polypeptide 1): implicated via orthology, IEA based on CYP1A1 (Hsa)
- Abcg2 (ATP binding cassette subfamily G member 2 (Junior blood group)): marker via orthology, IEA based on ABCG2 (Hsa)
- Kmt2a (lysine (K)-specific methyltransferase 2A): implicated, TAS (Kmt2a<tm1Saam>) PMID:18977325 | implicated via orthology, IEA based on KMT2A (Hsa)
- Cyp2b23 (cytochrome P450, family 2, subfamily b, polypeptide 23): implicated via orthology, IEA based on CYP2B6 (Hsa)
- Btg1 (BTG anti-proliferation factor 1): marker via orthology, IEA based on BTG1 (Hsa)
- Idh2 (isocitrate dehydrogenase 2 (NADP+), mitochondrial): implicated via orthology, IEA based on IDH2 (Hsa)
- Zfp91 (zinc finger protein 91): implicated via orthology, IEA based on Zfp91 (Rno)
- Nat2 (N-acetyltransferase 2 (arylamine N-acetyltransferase)): implicated via orthology, IEA based on NAT2 (Hsa)
- Cebpa (CCAAT/enhancer binding protein alpha): implicated via orthology, IEA based on CEBPA (Hsa) | implicated, TAS (Cebpa<tm8.1Nerl>) PMID:18394553
- Gata2 (GATA binding protein 2): implicated via orthology, IEA based on GATA2 (Hsa) | marker via orthology, IEA based on GATA2 (Hsa)
- Sh3gl1 (SH3-domain GRB2-like 1): implicated via orthology, IEA based on SH3GL1 (Hsa)
- Dlec1 (deleted in lung and esophageal cancer 1): implicated via orthology, IEA based on DLEC1 (Hsa)
- Acsl6 (acyl-CoA synthetase long-chain family member 6): implicated via orthology, IEA based on ACSL6 (Hsa)
- Fermt2 (fermitin family member 2): marker via orthology, IEA based on FERMT2 (Hsa)
- Erbb3 (erb-b2 receptor tyrosine kinase 3): implicated via orthology, IEA based on ERBB3 (Hsa)
- Arid4a (AT-rich interaction domain 4A): implicated, TAS (Arid4a<tm1Alb>) PMID:18728284
- Cfhr1 (complement factor H-related 1): implicated via orthology, IEA based on CFHR1 (Hsa)
- Erg (ETS transcription factor): implicated via orthology, IEA based on ERG (Hsa)
- Bcl2 (B cell leukemia/lymphoma 2): implicated via orthology, IEA based on BCL2 (Hsa)
- Fas (Fas cell surface death receptor): marker via orthology, IEA based on FAS (Hsa) | implicated via orthology, IEA based on FAS (Hsa)
- Idh1 (isocitrate dehydrogenase 1 (NADP+), soluble): implicated via orthology, IEA based on IDH1 (Hsa)
- Cdkn1b (cyclin dependent kinase inhibitor 1B): implicated via orthology, IEA based on CDKN1B (Hsa)
- Gfi1 (growth factor independent 1 transcription repressor): implicated via orthology, IEA based on GFI1 (Hsa)
- Ccna1 (cyclin A1): marker via orthology, IEA based on CCNA1 (Hsa)
- Nras (Nras proto-oncogene, GTPase): implicated via orthology, IEA based on NRAS (Hsa)
- Fadd (Fas associated via death domain): marker via orthology, IEA based on FADD (Hsa)
- Mllt10 (myeloid/lymphoid or mixed-lineage leukemia; translocated to, 10): implicated via orthology, IEA based on MLLT10 (Hsa)
- Nup98 (nucleoporin 98): implicated via orthology, IEA based on NUP145 (Sce)
- Gstm6 (glutathione S-transferase, mu 6): implicated via orthology, IEA based on GSTM1 (Hsa)
- Asxl1 (ASXL transcriptional regulator 1): implicated via orthology, IEA based on ASXL1 (Hsa) | implicated, TAS (Tg(Vav1-Asxl1*Y588X)#Fcy) PMID:29113963
- Nat1 (N-acetyl transferase 1): implicated via orthology, IEA based on NAT2 (Hsa)
- Etv6 (ets variant 6): implicated via orthology, IEA based on ETV6 (Hsa)
- Chic2 (cysteine-rich hydrophobic domain 2): implicated via orthology, IEA based on CHIC2 (Hsa)
- Csf2 (colony stimulating factor 2 (granulocyte-macrophage)): implicated via orthology, IEA based on CSF2 (Hsa)
- Cyp2d26 (cytochrome P450, family 2, subfamily d, polypeptide 26): implicated via orthology, IEA based on CYP2D6 (Hsa)
- Gpx1 (glutathione peroxidase 1): implicated via orthology, IEA based on GPX1 (Hsa)
- Gfi1b (growth factor independent 1B): marker via orthology, IEA based on GFI1B (Hsa)
- Gstp2 (glutathione S-transferase, pi 2): implicated via orthology, IEA based on GSTP1 (Hsa)
- Csf3 (colony stimulating factor 3 (granulocyte)): implicated via orthology, IEA based on CSF3 (Hsa)
- Tcn2 (transcobalamin 2): marker via orthology, IEA based on TCN2 (Hsa)
- Cyp2b19 (cytochrome P450, family 2, subfamily b, polypeptide 19): implicated via orthology, IEA based on CYP2B6 (Hsa)
- Sod2 (superoxide dismutase 2, mitochondrial): marker via orthology, IEA based on SOD2 (Hsa) | implicated via orthology, IEA based on SOD2 (Hsa)
- Kras (Kras proto-oncogene, GTPase): implicated via orthology, IEA based on KRAS (Hsa)
- Spi1 (Spi-1 proto-oncogene): implicated, TAS (Spi1<tm1.3Dgt>) PMID:15146183
- Srsf2 (serine and arginine-rich splicing factor 2): implicated via orthology, IEA based on SRSF2 (Hsa)
- Nos3 (nitric oxide synthase 3, endothelial cell): implicated via orthology, IEA based on NOS3 (Hsa)
- Nat3 (N-acetyltransferase 3): implicated via orthology, IEA based on NAT2 (Hsa)
- Cyp2d11 (cytochrome P450, family 2, subfamily d, polypeptide 11): implicated via orthology, IEA based on CYP2D6 (Hsa)
- Ctla4 (cytotoxic T-lymphocyte-associated protein 4): implicated via orthology, IEA based on CTLA4 (Hsa)
- Cbl (Cbl proto-oncogene): implicated via orthology, IEA based on CBL (Hsa)
- Gstt1 (glutathione S-transferase, theta 1): implicated via orthology, IEA based on GSTT1 (Hsa)
- Gata1 (GATA binding protein 1): marker via orthology, IEA based on GATA1 (Hsa)
- Bmi1 (Bmi1 proto-oncogene, polycomb ring finger): implicated via orthology, IEA based on BMI1 (Hsa)
- Brd7 (bromodomain containing 7): marker via orthology, IEA based on BRD7 (Hsa) | implicated via orthology, IEA based on BRD7 (Hsa)
- Cdkn2b (cyclin dependent kinase inhibitor 2B): implicated via orthology, IEA based on CDKN2B (Hsa); IEA based on CDKN2A (Hsa), CDKN2B (Hsa) | marker via orthology, IEA based on CDKN2A (Hsa), CDKN2B (Hsa)
- Prpf8 (pre-mRNA processing factor 8): implicated via orthology, IEA based on PRP8 (Sce)
- Mir155 (microRNA 155): marker via orthology, IEA based on MIR155 (Hsa)
- Fermt3 (fermitin family member 3): marker via orthology, IEA based on FERMT3 (Hsa)
- Gstp3 (glutathione S-transferase pi 3): implicated via orthology, IEA based on GSTP1 (Hsa)
- Sf3b1 (splicing factor 3b, subunit 1): implicated via orthology, IEA based on HSH155 (Sce)
- Tfr2 (transferrin receptor 2): marker via orthology, IEA based on TFR2 (Hsa)
- Bcl2l1 (BCL2-like 1): marker via orthology, IEA based on BCL2L1 (Hsa)
- Gsr (glutathione reductase): marker via orthology, IEA based on GSR (Hsa)
- Mdm2 (MDM2 proto-oncogene): marker via orthology, IEA based on MDM2 (Hsa)
- Cdkn2a (cyclin dependent kinase inhibitor 2A): marker via orthology, IEA based on CDKN2A (Hsa) | implicated via orthology, IEA based on CDKN2A (Hsa)
- Cyp2b13 (cytochrome P450, family 2, subfamily b, polypeptide 13): implicated via orthology, IEA based on CYP2B6 (Hsa)
- Phf6 (PHD finger protein 6): implicated via orthology, IEA based on PHF6 (Hsa)
- Bcl2l10 (Bcl2-like 10): implicated via orthology, IEA based on BCL2L10 (Hsa)
- Il1a (interleukin 1 alpha): implicated via orthology, IEA based on IL1A (Hsa)
- Ccnd1 (cyclin D1): marker via orthology, IEA based on CCND1 (Hsa)
- Socs1 (suppressor of cytokine signaling 1): implicated via orthology, IEA based on SOCS1 (Hsa)
- Tyms (thymidylate synthase): implicated via orthology, IEA based on TYMS (Hsa)
- Picalm (phosphatidylinositol binding clathrin assembly protein): implicated via orthology, IEA based on PICALM (Hsa)
- Dnmt1 (DNA methyltransferase 1): marker via orthology, IEA based on DNMT1 (Hsa)
- Cxcr4 (C-X-C motif chemokine receptor 4): marker via orthology, IEA based on CXCR4 (Hsa) | implicated via orthology, IEA based on CXCR4 (Hsa)
- Ncoa2 (nuclear receptor coactivator 2): implicated via orthology, IEA based on NCOA2 (Hsa)
- Cyp2d12 (cytochrome P450, family 2, subfamily d, polypeptide 12): implicated via orthology, IEA based on CYP2D6 (Hsa)
- Calr (calreticulin): marker via orthology, IEA based on CALR (Hsa)
- Gstp1 (glutathione S-transferase, pi 1): implicated via orthology, IEA based on GSTP1 (Hsa)
- Ercc2 (excision repair cross-complementing rodent repair deficiency, complementation group 2): implicated via orthology, IEA based on ERCC2 (Hsa)
- Ezh2 (enhancer of zeste 2 polycomb repressive complex 2 subunit): marker via orthology, IEA based on EZH2 (Hsa) | implicated via orthology, IEA based on EZH2 (Hsa)
- Cyp2d9 (cytochrome P450, family 2, subfamily d, polypeptide 9): implicated via orthology, IEA based on CYP2D6 (Hsa)
- Samhd1 (SAM domain and HD domain, 1): implicated via orthology, IEA based on SAMHD1 (Hsa)
- Cyp2d22 (cytochrome P450, family 2, subfamily d, polypeptide 22): implicated via orthology, IEA based on CYP2D6 (Hsa)
- Abcg3 (ATP binding cassette subfamily G member 3): marker via orthology, IEA based on ABCG2 (Hsa)
- Mtrr (5-methyltetrahydrofolate-homocysteine methyltransferase reductase): implicated via orthology, IEA based on MTRR (Hsa)
- Anapc2 (anaphase promoting complex subunit 2): marker via orthology, IEA based on ANAPC2 (Hsa)
- F3 (coagulation factor III, tissue factor): marker via orthology, IEA based on F3 (Hsa)
- Tert (telomerase reverse transcriptase): implicated via orthology, IEA based on TERT (Hsa) | marker via orthology, IEA based on TERT (Hsa)
- Ercc1 (excision repair cross-complementing rodent repair deficiency, complementation group 1): implicated via orthology, IEA based on ERCC1 (Hsa)
- Abcc3 (ATP-binding cassette, sub-family C member 3): marker via orthology, IEA based on ABCC3 (Hsa)
- Itgb3 (integrin beta 3): implicated via orthology, IEA based on ITGB3 (Hsa)
- Mefv (Mediterranean fever): implicated via orthology, IEA based on MEFV (Hsa)
- Kit (Kit proto-oncogene receptor tyrosine kinase): implicated via orthology, IEA based on KIT (Hsa)
- Nsd1 (nuclear receptor-binding SET-domain protein 1): implicated via orthology, IEA based on NSD1 (Hsa)
- Vegfa (vascular endothelial growth factor A): implicated via orthology, IEA based on VEGFA (Hsa)
- Ccl12 (C-C motif chemokine ligand 12): marker via orthology, IEA based on CCL2 (Hsa)
- Nf1 (neurofibromin 1): implicated via orthology, IEA based on NF1 (Hsa) | marker via orthology, IEA based on NF1 (Hsa)
- Il10 (interleukin 10): marker via orthology, IEA based on IL10 (Hsa)
- Gpi1 (glucose-6-phosphate isomerase 1): marker via orthology, IEA based on GPI (Hsa)
- Cyp2b9 (cytochrome P450, family 2, subfamily b, polypeptide 9): implicated via orthology, IEA based on CYP2B6 (Hsa)
- Trp53 (transformation related protein 53): implicated via orthology, IEA based on TP53 (Hsa)
- Gstm3 (glutathione S-transferase, mu 3): implicated via orthology, IEA based on GSTM1 (Hsa)
- Mthfr (methylenetetrahydrofolate reductase): implicated via orthology, IEA based on MTHFR (Hsa)
- Fanca (Fanconi anemia, complementation group A): implicated via orthology, IEA based on FANCA (Hsa)
- Tet2 (tet methylcytosine dioxygenase 2): marker via orthology, IEA based on TET2 (Hsa) | implicated via orthology, IEA based on TET2 (Hsa)
- Nqo1 (NAD(P)H dehydrogenase, quinone 1): implicated via orthology, IEA based on NQO1 (Hsa)
- Hoxa9 (homeobox A9): implicated via orthology, IEA based on HOXA9 (Hsa)
- Fancc (Fanconi anemia, complementation group C): implicated via orthology, IEA based on FANCC (Hsa)
- Cyp2d10 (cytochrome P450, family 2, subfamily d, polypeptide 10): implicated via orthology, IEA based on CYP2D6 (Hsa)
- Cyp2d34 (cytochrome P450, family 2, subfamily d, polypeptide 34): implicated via orthology, IEA based on CYP2D6 (Hsa)
- Pramel13 (PRAME like 13): marker via orthology, IEA based on PRAME (Hsa)
- Crebbp (CREB binding protein): implicated via orthology, IEA based on CREBBP (Hsa) | implicated, TAS (Crebbp<tm1Dli>) PMID:10673499
- Cyp2b10 (cytochrome P450, family 2, subfamily b, polypeptide 10): implicated via orthology, IEA based on CYP2B6 (Hsa)
- Kat6a (K(lysine) acetyltransferase 6A): implicated via orthology, IEA based on KAT6A (Hsa)
- Cdh1 (cadherin 1): implicated via orthology, IEA based on CDH1 (Hsa)
- Hmox1 (heme oxygenase 1): marker via orthology, IEA based on Hmox1 (Rno)
- Csf3r (colony stimulating factor 3 receptor): implicated via orthology, IEA based on CSF3R (Hsa)
- Chi3l1 (chitinase 3 like 1): marker via orthology, IEA based on CHI3L1 (Hsa)
- Plcb1 (phospholipase C, beta 1): marker via orthology, IEA based on PLCB1 (Hsa)
- Cd86 (CD86 antigen): marker via orthology, IEA based on CD86 (Hsa)
- Flt3 (FMS-like tyrosine kinase 3): implicated via orthology, IEA based on FLT3 (Hsa) | implicated, TAS (Flt3<tm2.1Dosm>) PMID:24255108; TAS (Flt3<tm1.1Dosm>) PMID:24255108
- Nup214 (nucleoporin 214): implicated via orthology, IEA based on NUP214 (Hsa)
- Dnmt3a (DNA methyltransferase 3A): implicated via orthology, IEA based on DNMT3A (Hsa)
- Zrsr2 (zinc finger (CCCH type), RNA binding motif and serine/arginine rich 2): implicated via orthology, IEA based on ZRSR2 (Hsa)
- Sall4 (spalt like transcription factor 4): implicated via orthology, IEA based on SALL4 (Hsa)

Shown not to apply (2):
- Npm1 : not implicated, TAS (Npm1<tm1Hft>) PMID:23226219
- Kras : not implicated, TAS (Kras<tm4Tyj>) PMID:14699048

Further genes annotated to more specific terms (18):
Zbtb16, Rara, Mrtfa, Sncb, Meis3, Jak3, Cbfb, Pml, Kmt2e, Ier2, Ncam1, Myc, Meis1, Gmps, Plat, Senp7, Meis2, Arhgap26

Identifier: DOID:9119
Synonyms: acute myeloblastic leukaemia; acute myeloblastic leukemia; acute myeloblastic leukemias; Acute Myelocytic Leukemia; Acute Myelocytic Leukemias; acute myelogenous leukaemia
Parent terms: is a myeloid leukemia
Child terms with annotated genes: acute promyelocytic leukemia (15); childhood acute myeloid leukemia (1); acute erythroid leukemia (1); acute myelomonocytic leukemia (4); acute megakaryocytic leukemia (9); acute monocytic leukemia (1)
